WAS (Homo sapiens): relations recorded in curated interaction databases

WAS interacts with ABI1 (HPRD) [PMID 16055720]; ABI3 (IntAct/BioGRID) [PMID 21516116, 25416956]; ACTC1 (HPRD) [PMID 12029088]; ACTR2 (IntAct/BioGRID/HPRD) [PMID 11052943, 12769847, 19643989, 35768435]; ACTR3 (IntAct/BioGRID/HPRD) [PMID 11052943, 12769847, 29386393]; APBB1 (BioGRID/HPRD) [PMID 16055720]; APPBP2 (IntAct/BioGRID) [PMID 25416956]; ARHGEF7 (HPRD) [PMID 14559906]; ARPC1B (IntAct/HPRD) [PMID 10861055, 11943145]; ARPC2 (BioGRID) [PMID 11943145]; ARPC3 (IntAct/BioGRID) [PMID 9889097, 12769847, 23148219]; ARPC4 (IntAct/BioGRID) [PMID 12769847]; ARPC5 (HPRD) [PMID 11721045]; ATG16L1 (BioGRID) [PMID 30196744]; BAIAP2L1 (BioGRID) [PMID 22921828]; BTK (IntAct/BioGRID/HPRD) [PMID 8892607, 10427990]; C5AR1 (BioGRID/HPRD) [PMID 12600272]; CBL (BioGRID) [PMID 23684068]; CBLB (BioGRID) [PMID 23684068]; CDC42 (BIND/IntAct/DIP/BioGRID/HPRD) [PMID 8625410, 8643625, 9422512, 9660763, 10360578, 10360579 and 13 more]; CIB1 (HPRD) [PMID 16582881]; CREBBP (BioGRID) [PMID 32238831]; CRKL (BIND/BioGRID/HPRD) [PMID 11313252]; CSNK2A1 (IntAct/BioGRID/HPRD) [PMID 12769847]; CSNK2A2 (HPRD) [PMID 12769847].
WAS interacts with CSNK2B (IntAct) [PMID 12769847]; CTTN (IntAct) [PMID 15169891]; CUL4B (BioGRID) [PMID 30945288]; CYFIP2 (HPRD) [PMID 16055720]; DKC1 (BIND) [PMID 15735674]; DLG1 (HPRD) [PMID 15699074]; DVL2 (IntAct/BioGRID) [PMID 21516116]; EGFR (BioGRID) [PMID 9307968]; ENAH (HPRD) [PMID 16055720]; FCHSD2 (BioGRID) [PMID 21988832]; FGR (IntAct/BioGRID/HPRD) [PMID 7565724, 8805332, 8824280]; FNBP1 (BioGRID) [PMID 16418535, 19041431]; FYB1 (BioGRID/HPRD) [PMID 10747096]; FYN (IntAct/BioGRID/HPRD) [PMID 7565724, 8805332, 10224664, 10532312, 12431372, 14707117]; GAS7 (IntAct/BioGRID) [PMID 16055720, 26506240]; GRB2 (IntAct/BioGRID/HPRD) [PMID 8805332, 8892607, 9307968, 10224664]; HCK (IntAct/BioGRID/HPRD) [PMID 12029088, 19234535]; HCLS1 (IntAct/HPRD) [PMID 15166239, 21398607]; ITGA2B (HPRD) [PMID 16582881]; ITK (IntAct/BioGRID/HPRD) [PMID 8810341, 8892607]; ITSN1 (BioGRID) [PMID 15824104, 18539136]; ITSN2 (BioGRID/HPRD) [PMID 11748279, 22558309]; JMJD6 (BioGRID) [PMID 20574068]; KDM4A (BioGRID) [PMID 20574068]; KDM6B (BioGRID) [PMID 20574068].
WAS interacts with LCK (IntAct/BioGRID) [PMID 16107303, 16293614]; LCP2 (BioGRID/HPRD) [PMID 10747096]; LRPPRC (IntAct/BioGRID) [PMID 26496610]; NCK1 (BIND/IntAct/DIP/BioGRID/HPRD) [PMID 7565724, 10747096, 12135674, 15558067, 24287595]; NCK2 (IntAct/BioGRID) [PMID 24287595, 25416956]; NCKAP1 (HPRD) [PMID 16055720]; NCKIPSD (HPRD) [PMID 14559906]; PACSIN1 (BioGRID) [PMID 19041431]; PACSIN2 (BioGRID) [PMID 19041431]; PACSIN3 (BioGRID) [PMID 19041431]; PIK3R1 (BioGRID) [PMID 8805332, 17242350]; PLCG1 (IntAct/BioGRID/HPRD) [PMID 8805332, 8824280, 8892607]; PRPF40A (BioGRID) [PMID 16055720]; PRSS21 (HPRD) [PMID 16055720]; PSTPIP1 (BIND/IntAct/BioGRID/HPRD) [PMID 9488710, 11313252, 12530983, 14707117, 19041431]; PTPN12 (IntAct/HPRD) [PMID 14707117, 19167335]; PTPN22 (IntAct) [PMID 19167335]; PTPRB (IntAct) [PMID 19167335]; PTPRC (IntAct) [PMID 19167335]; PTPRG (IntAct) [PMID 19167335]; PTPRJ (IntAct) [PMID 19167335]; PTPRO (IntAct) [PMID 19167335]; PTPRZ1 (IntAct) [PMID 19167335]; RAC1 (IntAct/BioGRID) [PMID 8643625, 8805223]; RAC2 (IntAct) [PMID 14521508].
WAS interacts with RAC3 (IntAct) [PMID 14521508]; RANBP2 (BioGRID) [PMID 26261240]; RBBP5 (BioGRID) [PMID 20574068]; RBM39 (BioGRID) [PMID 28302793]; RELA (BioGRID) [PMID 26261240]; RGS14 (BioGRID) [PMID 21988832]; RHOJ (IntAct/BioGRID/HPRD) [PMID 10967094, 14521508]; RHOQ (BIND/IntAct) [PMID 14521508, 15361624]; ROBO4 (IntAct) [PMID 18948384]; RPA1 (BioGRID) [PMID 35768435]; RPA2 (BioGRID) [PMID 35768435]; RPA3 (BioGRID) [PMID 35768435]; RPS4X (HPRD) [PMID 11721045]; SAE1 (BioGRID) [PMID 26261240]; SNX33 (IntAct) [PMID 19487689]; SNX9 (IntAct/DIP/BioGRID) [PMID 17242350, 19487689]; SORBS2 (IntAct/BioGRID) [PMID 25416956]; SRC (BioGRID/HPRD) [PMID 8805332, 8824280]; SRGAP2 (BioGRID) [PMID 19041431]; TCERG1 (BioGRID) [PMID 16055720]; TEC (IntAct/BioGRID/HPRD) [PMID 8892607]; TNK2 (BioGRID) [PMID 16257963, 36178070]; TOP1 (IntAct) [PMID 29248492]; TOP2A (IntAct) [PMID 29248492]; TOP2B (IntAct) [PMID 29248492].
WAS interacts with TRIP10 (BIND/BioGRID/HPRD) [PMID 10713100, 21516116]; UBA2 (BioGRID) [PMID 26261240]; UBASH3A (IntAct/BioGRID) [PMID 32296183]; UBE2I (BioGRID) [PMID 26261240]; VASP (BioGRID/HPRD) [PMID 11598004, 16055720]; WASF1 (HPRD) [PMID 11052943]; WASF2 (HPRD) [PMID 16055720]; WASL (HPRD) [PMID 11052943, 16055720]; WBP4 (IntAct/BioGRID) [PMID 16055720]; WIPF1 (BIND/IntAct/DIP/BioGRID/HPRD) [PMID 9405671, 9694849, 10202051, 12504004, 12591280, 16055720 and 9 more]; WIPF2 (BioGRID/HPRD) [PMID 12213210, 16055720, 21988832].
WAS is in a complex with ACTA2 (CORUM) [PMID 16606694]; CRKL (CORUM) [PMID 12504004]; DOCK8 (CORUM) [PMID 27599296]; MYH9 (CORUM) [PMID 16606694]; MYL12A (CORUM) [PMID 16606694]; MYL6 (CORUM) [PMID 16606694]; WIPF1 (CORUM) [PMID 12504004, 16606694, 27599296]; ZAP70 (CORUM) [PMID 12504004].